GO term: blood microparticle
Species: Canis lupus familiaris
Database: Gene Ontology annotations
Description: A phospholipid microvesicle that is derived from any of several cell types, such as platelets, blood cells, endothelial cells, or others, and contains membrane receptors as well as other proteins characteristic of the parental cell. Microparticles are heterogeneous in size, and are characterized as microvesicles free of nucleic acids.
Identifier: GO:0072562
Synonyms: cell membrane microparticle
Parent terms: is a cellular anatomical structure; part of extracellular region
Child terms with annotated genes: endothelial microparticle (1)
Aspect: cellular component
Evidence codes: IBA biological aspect of ancestor; IEA electronic annotation; ISS sequence or structural similarity

Genes annotated directly (3):
- C1RL (complement C1r subcomponent like): is active in, IBA | located in, IEA
- HP (haptoglobin): is active in, IBA | located in, IEA
- TGFB1 (transforming growth factor beta 1): located in, ISS

Genes annotated directly: located in, IEA (17):
AFM, AFP, AHSG, ALB, C1R, C8G, GC, HBA, HBB, HBM, HBQ1, HRG, KNG1, LOC100855634, LOC482194, LOC485255, LOC609402

Further genes annotated to more specific terms (1):
ENG
